Organism: Homo sapiens
Source: ChEA3 tissue library, fibroblast
Content: genes co-expressed with the factor in samples of this tissue

Co-expressed genes (300):
RBM34, FGD2, SLC35E3, UQCRHL, KIAA2012, CEP112, AL049794.1, PLPP2, GGA1, ARHGAP44, CLDN18, AC136289.1, MBD6, MARCHF2, FER1L4, AFG3L1P, HNRNPA1L3, HSPA8P18, MPPED2, RP11-804M7.1, RP5-859M6.1, AP005901.1, IGHVII-44-3, IDO2, RP11-364B6.2,
SLC25A45, TBXA2R, CCT5P1, SLC37A2, VDAC1P8, PPP1R13L, EIF4A1P5, RBPJL, RPL23AP2, ZNF969P, RASGRP3, SCTR, SLC4A1, PNLIPRP1, PPIAP26, TP53AIP1, ZNF726, HSP90AA2P, RP11-32B5.1, KIF6, BP-21201H5.1, HNRNPA3P6, DPEP1, ANKS4B, VDAC1P5,
HSPA8P9, RP11-7D5.2, DNAJC5B, CHMP4BP1, FEM1A, CBX3P1, BNIP3P28, CAP1P2, HNRNPA3P14, TTL, RP11-84H6.1, CFL1P3, RP11-144L1.8, FAM220A, RP11-365H23.1, AQP6, KMT5AP1, ZNF493, SKA2P1, RP11-312J18.5, SYAP1, TRIM36, CSF2RA, NPM1P27, EEF1A1P13,
RP11-300D11.3, RPSAP9, STAG3L5P, SLX9P1, CACNG8, RPL21P108, ANKRD19P, RP3-347M6.2, SLC25A33, SPIB, PKMP5, RP11-153M3.1, RPS4XP6, RP11-516A11.1, AC011380.8, CBX3P5, SLC52A1, RP11-112J1.3, SYTL1, CTD-2521M24.4, PKMP1, CNN2P7, RPSAP76, RPL13P, PHB1P7,
IBA57, BHMT, SPIRE2, NPM1P29, CFAP251, EEF1A1P42, NEDD9, C17orf75, AC083873.4, PSMC1P10, HNRNPA1P47, RP11-820K3.2, AC002069.5, XRCC6P4, RP11-274B21.12, RPL5P12, RP11-574M7.2, GTPBP3, ICAM4, MTND2P12, A1BG, GRAMD1B, NPM1P22, ZNF383, RP11-159H22.1,
ASRGL1, RPL23AP15, LDHAP5, AC002310.17, DPF1, SSTR2, FKRP, RPS6P25, ZNF556, TXNDC11, CERS5, H2BC5, H2BP6, SPAAR, KCNE1, THRAP3P1, AC092106.2, NPM1P31, CTC-281F24.2, ZFP91-CNTF, DDX27, TMEM232, MATN4, H2BC13, TMEM266,
ZNF713, AC138645.2, HNRNPA1P32, NPM1P41, RPS4XP22, RP3-401D24.1, NT5C3AP1, EIF2S3B, MPV17L, ATF6, SH3BP5, GFRAL, LAT, TTC17, RP11-671E7.1, GABARAPL3, BANF1P3, MAP4K1, RPL19P20, RP11-260N14.1, EIF4BP5, DHODH, AHCYP4, RPS3AP49, RP11-889L3.1,
CTBP2P5, ARSG, CTC-398G3.6, CASP16P, ELAVL1, RP1-49C23.1, ENO1P1, RPL7P21, HSPA8P5, NPM1P46, CTD-2063L20.1, RP11-613E4.5, SETP21, CBX1P4, NR5A2, KRT8P44, CBX3P9, CTC-534B23.1, HAUS8, UBE2MP1, CTD-2347I17.1, BRI3BP, RP11-175P19.2, RP11-335F8.2, GPRC5C,
GLB1L3, XRCC6P2, BCL2L15, DPPA4, CCT5P2, RP11-193H5.2, NPIPB4, AC013474.4, GAPDHP60, LONP2, AP000275.65, SYT12, VDAC1P3, RPP30, NPM1P45, SDE2, H2BP2, RP11-110J1.2, ZNF788P, TPM3P8, RP5-1053E7.3, NOP56P3, CYP4F3, RPL36A-HNRNPH2, EIF4A2P4,
HINFP, RP5-1100H13.3, HMGB1P11, RP11-430L17.1, DNAH9, PHF20, KRT18P16, SPC24, NKAP, AC025750.7, HMGB1P12, AP006285.1, AP006285.2, XXBAC-BPG111L9.8, ZNF331, TRIM16L, NUCLEOLINP2, RP3-407E4.4, RPL10L, RPS4XP2, RPL7AP6, KAT7, HNRNPA1P35, NCMAP, PLCXD1,
SINHCAFP2, HSPB9, ATCAY, RP11-561N12.2, KLC4, FAM161A, LDHAP7, ZNF506, SIGLEC15, ZNG1C, TUBB1, HNRNPA1P50, RP11-44D5.1, RP11-166B2.1, THUMPD1P1, RP11-325P15.2, RPS6KA5, CTD-2054N24.1, RP13-198D9.4, CHAF1B, RPSAP75, EIF4HP1, RP11-270M14.1, RPL14P3, RP11-330H6.5,
ANXA2P2, RP11-506B6.7, HNRNPA3P3, HSP90AB3P, RPS3AP52, KCNA7, H2AC18, FDPSP1, MYO19, RPL29P25, PAICSP2, YBX3P1, ST13P3, ZNF544, CTD-2200P10.1, HMGB1P39, H3C8, TMX2-CTNND1, BCAS4, FANCD2, RP11-392O18.2, CEP72, C5AR1, RRP7BP, GPR65

Transcription factor: ZNF273 (zinc finger protein 273)
